Organism: Homo sapiens
Source: Harmonizome dataset GDSC Cell Line Gene Expression Profiles
Set type: cell line
Association: gene-cell line associations by differential expression of gene across cell lines
Measurement: gene expression by microarray

High expression (177):
SNTB2, SF3B3, NFIC, DDX28, ACD, ZC3H12A, ATP6V0D1, RFWD3, FBXO2, CHMP1A, PEX19, ADAT1, PRDM8, RASIP1, PRMT7, DYNC1LI2, SLC16A8, PTGS2, CNOT1, DEXI, NOL3, SNAI1, MBTPS1, XRCC6, PMM1,
CYP11A1, ZNF174, NFKBIA, CSF3, MCM4, ADARB1, TSNAXIP1, LCAT, DDX19A, EMC8, COG4, WDR70, RANBP10, PIEZO1, SERPINB6, THAP11, EDC4, DTWD1, SLC39A8, COMMD4, SERPINB4, TAF7L, IL6, SNTA1, NUTF2,
COX4I1, NR4A1, PAQR4, WWP2, SIK1, E2F4, ATMIN, ST3GAL2, CEMIP, FBXO31, STEAP4, MLYCD, MEPCE, POLD3, UBE2A, SERPINB3, EFNA1, VPS4A, BCL3, DIO2, SAR1A, TTC12, CHAF1B, TK2, PTPN9,
SLC12A4, DRC4, CD14, OXCT1, PARN, SDHA, LTB4R, VTN, TPRA1, SPG7, MYO19, MTF1, NECAP2, CDK5RAP1, ALAS2, TCF25, NR4A2, ACSL4, CPS1, ANKRD11, IER2, SDHAP1, ADCY3, CENPN, EGR4,
TTLL5, NIPBL, STC1, CTSF, AP3S2, KIFC3, CDT1, ACTC1, DMC1, SIPA1L1, JUNB, STAU1, ZBTB35, MKLN1, SLC39A6, MYL6, SYCP2, CES2, TAF1C, VAC14, G0S2, AKR1B1, SECTM1, NUP93, SPAG4,
UBA1, SLC66A1, SLC7A6, DNAH2, JOSD1, TNFAIP3, MUC8, CDC25C, CIAPIN1, CD55, RYR1, BTBD1, CIAO2B, KYNU, MTHFS, SPA17, GAREM1, BAG1, PC, KIR2DL1, TXNRD3, TNNI1, TACR1, HIC1, HNRNPUL1,
BANP, FOXB1, TIMP1, NXF1, GTF2A1, E4F1, MCM3AP, PLA2G15, SYT12, SIVA1, ATP5IF1, TERF2, CD1B, ID1, MBOAT7, PXMP2, CSNK1E, TRADD, MCM5, KCNA10, PKM, ORC1, GINS2, COQ9, DDX3X,
C1RL, POLR2C

Low expression (126):
TRIP12, CCNG1, BLTP1, SLC2A5, MDM2, CDKAL1, METTL8, MAGED1, PAK3, RABGGTB, MARCHF2, AKAP1, SLC4A4, SCN11A, ALDH7A1, MAP6D1, FOLR1, KAT8, CDK5R1, TRDMT1, PRB4, GSR, QRSL1, UAP1L1, DYRK2,
RBM12B, STAU2, RRS1, DEPTOR, LAMTOR3, GNRHR, PRR5, CRYZ, AGAP2, SATB1, AIMP2, ANGPTL2, SLC25A38, MAGEH1, ATRNL1, EML4, RRH, GSTM4, COQ3, CADM4, MDN1, N4BP2L2-IT2, SHPRH, PSG1, FXYD3,
ST6GAL1, PTPN11, TBCC, ARAP2, RIMS2, NCBP2, ACAA2, PHF2, COIL, E2F5, ZNF91, CCNH, TACO1, OSBPL9, PPIP5K2, NOAZFP, MTM1, ZNF467, MTMR6, INPP4B, RRN3, ZSCAN12, LIAS, ZNF37BP, ZFAND5,
SH3PXD2A, NHEJ1, TSC22D2, YWHAZ, TRAK1, RGS5, LRRC37A, POU3F2, PTPRG, CUTC, CLN3, STAP2, LYPLA1, SLC22A7, TMUB2, AARSD1, SERHL, FMO5, FLJ20712, GPR39, OXR1, DAPK3, ABCE1, USH1C, ZRSR2P1,
MPV17, XIAP, DPYS, VPS41, ADAM21, SLC2A3P1, IDS, AFDN, GADD45A, HAND1, ANK2, DSPP, RPS6KB2, KCNJ14, ODAD2, STAB2, MAGEA12, NEK11, STK17B, USPL1, RGS1, KCNMA1, FKSG49, BGN, ATP11A,
SLC39A9

Set: SiHa
